response to type I interferon (GO:0034340)
Homo sapiens, miEAA, GO Annotations indirect mature

microRNAs (106):
hsa-miR-3198, hsa-miR-199b-5p, hsa-miR-196a-5p, hsa-let-7a-5p, hsa-miR-516b-5p, hsa-miR-4726-3p, hsa-miR-3658, hsa-miR-3184-3p, hsa-miR-3929, hsa-miR-1289, hsa-miR-5189-3p, hsa-miR-6794-5p, hsa-miR-146a-5p, hsa-miR-1-3p, hsa-miR-5192, hsa-miR-26a-5p, hsa-miR-6073, hsa-miR-92a-3p, hsa-miR-3907, hsa-miR-423-3p, hsa-miR-495-5p, hsa-miR-615-5p, hsa-miR-5196-5p, hsa-miR-4428, hsa-miR-6128,
hsa-miR-4662a-5p, hsa-miR-653-5p, hsa-miR-18b-5p, hsa-miR-4271, hsa-miR-26b-5p, hsa-miR-6890-5p, hsa-miR-6501-5p, hsa-miR-21-5p, hsa-miR-4478, hsa-miR-206, hsa-miR-4531, hsa-miR-3667-5p, hsa-miR-2861, hsa-miR-1299, hsa-miR-5703, hsa-miR-6732-5p, hsa-miR-134-3p, hsa-miR-4278, hsa-miR-937-5p, hsa-miR-4296, hsa-miR-200c-3p, hsa-miR-7155-3p, hsa-miR-204-5p, hsa-miR-302c-5p, hsa-miR-3136-3p,
hsa-miR-193b-3p, hsa-miR-4294, hsa-miR-4747-5p, hsa-miR-300, hsa-miR-4309, hsa-miR-381-3p, hsa-miR-4251, hsa-miR-4533, hsa-miR-3606-5p, hsa-miR-526b-3p, hsa-miR-8081, hsa-miR-3691-3p, hsa-miR-924, hsa-miR-615-3p, hsa-miR-429, hsa-miR-940, hsa-miR-4735-3p, hsa-miR-106b-5p, hsa-miR-1253, hsa-miR-218-5p, hsa-miR-655-3p, hsa-miR-186-5p, hsa-miR-196b-5p, hsa-let-7b-5p, hsa-miR-4516,
hsa-miR-4322, hsa-miR-493-3p, hsa-miR-5702, hsa-miR-199a-5p, hsa-miR-875-3p, hsa-miR-613, hsa-miR-4534, hsa-miR-6780b-5p, hsa-miR-18a-5p, hsa-miR-3934-3p, hsa-miR-552-5p, hsa-miR-625-5p, hsa-miR-6805-5p, hsa-miR-211-5p, hsa-miR-192-3p, hsa-miR-4716-5p, hsa-miR-627-5p, hsa-miR-8082, hsa-miR-6793-3p, hsa-miR-4434, hsa-miR-4725-3p, hsa-miR-124-3p, hsa-miR-4716-3p, hsa-miR-6770-5p, hsa-miR-7704,
hsa-miR-200b-3p, hsa-miR-4265, hsa-miR-624-3p, hsa-miR-8084, hsa-miR-374c-5p, hsa-miR-7114-5p
